Organism: Homo sapiens
Source: miEAA, miRPathDB GO Biological process mature

microRNAs (7):
hsa-miR-145-5p, hsa-miR-212-3p, hsa-miR-29a-3p, hsa-miR-29b-3p, hsa-miR-34a-5p, hsa-miR-34c-5p, hsa-miR-451a

microRNA set: cell proliferation involved in metanephros development
